# nonautoimmune hyperthyroidism

Organism: Drosophila melanogaster
Source: Alliance of Genome Resources disease annotations
Evidence codes: IEA electronic annotation

A hyperthyroidism that is characterized by passive transfer of maternal autoantibodies and that has material basis in heterozygous mutation in the thyroid-stimulating hormone receptor gene (TSHR) on chromosome 14q31.

Associated genes (1):
- Lgr1 (Leucine-rich repeat-containing G protein-coupled receptor 1): implicated via orthology, IEA based on TSHR (Hsa)

Identifier: DOID:0081101
Synonyms: nonautoimmune hyperthyroidism, autosomal dominant; nonautoimmune hyperthyroidism, congenital; Toxic Thyroid Hyperplasia, Autosomal Dominant
Parent terms: is a autosomal dominant disease; is a hyperthyroidism
